Organism: Homo sapiens
Source: RegNetwork

Targets (49):
PQBP1, TGIF1, PRMT1, CPE, ERH, MAFG, TINAGL1, LYPLA2, CCT7, PAFAH1B3, HSPB3, SELENBP1, MOB4, MED19, MED18, HGH1, HTT, PSMD11, RAB25, PFDN1, EGR2, ORAI2, PMF1, DLEU1, RFC5,
ASCC2, HNRNPUL1, EPN1, EEF1G, UBE2B, GSTM4, DNM1, MED9, ZBTB45, RPA2, SERPINB9, AGR2, GADD45G, CACNB4, NFATC2, HSPB1, TLE5, MED8, HMOX2, LAMA4, RBM23, SAT1, WDCP, PABPC4

Regulator: MED31 (mediator complex subunit 31)
